Relations of Homo sapiens MTUS1 in curated interaction databases, through Pathway Commons

MTUS1 interacts with AGTR2 (BioGRID/HPRD) [PMID 15123706]; AHCY (IntAct) [PMID 28877994]; ARHGEF2 (BioGRID) [PMID 29089450]; ATF2 (BIND) [PMID 15546613]; B4GALT2 (BioGRID) [PMID 33961781]; CAMSAP2 (BioGRID) [PMID 34079125]; CDC14A (IntAct/BioGRID) [PMID 27880917]; CEP104 (IntAct/BioGRID) [PMID 26638075]; CHUK (BIND) [PMID 15808510]; CIAO2A (BioGRID) [PMID 33961781]; CLTC (IntAct/BioGRID) [PMID 26496610]; CLUH (IntAct/BioGRID) [PMID 28514442]; CTNNB1 (BIND) [PMID 15592430]; CTTN (IntAct) [PMID 28877994]; D2HGDH (BioGRID) [PMID 33961781]; DCTN1 (IntAct/BioGRID) [PMID 26638075, 34079125]; DYNLT1 (BioGRID) [PMID 26638075]; E2F1 (BIND) [PMID 11799067, 15706352]; E2F2 (BIND) [PMID 15706352]; E2F3 (BIND) [PMID 15706352]; E2F4 (BIND) [PMID 11799067, 15525513, 15706352, 15782160]; ERBB2 (BIND) [PMID 15380516]; ESR1 (BIND) [PMID 15808510]; FAM167A (BioGRID) [PMID 33961781]; FBL (BioGRID) [PMID 34079125].
MTUS1 interacts with FBXO7 (BioGRID) [PMID 27503909]; FHL2 (BioGRID) [PMID 33961781]; FHL3 (IntAct/BioGRID) [PMID 26186194, 28514442, 33961781]; FNBP4 (BioGRID) [PMID 33961781]; FTL (BioGRID) [PMID 33961781]; FUBP1 (BIND) [PMID 15502847]; GLS (IntAct/BioGRID) [PMID 30021884]; GOLGA1 (BioGRID) [PMID 34079125]; GSK3A (BioGRID) [PMID 36779422]; GSK3B (BioGRID) [PMID 36779422]; H1-4 (IntAct/BioGRID) [PMID 30021884]; H4C1 (BIND) [PMID 15765097]; H4C11 (BIND) [PMID 15765097]; H4C12 (BIND) [PMID 15765097]; H4C13 (BIND) [PMID 15765097]; H4C14 (BIND) [PMID 15765097]; H4C15 (BIND) [PMID 15765097]; H4C16 (BIND) [PMID 15765097]; H4C2 (BIND) [PMID 15765097]; H4C3 (BIND) [PMID 15765097]; H4C4 (BIND) [PMID 15765097]; H4C5 (BIND) [PMID 15765097]; H4C6 (BIND) [PMID 15765097]; H4C8 (BIND) [PMID 15765097]; H4C9 (BIND) [PMID 15765097].
MTUS1 interacts with HDAC1 (BIND) [PMID 15674334]; HERC2P9 (BioGRID) [PMID 33961781]; HSPA1A (BioGRID) [PMID 32687490]; HSPA1B (BioGRID) [PMID 32687490]; HSPA4 (BioGRID) [PMID 35271311]; HSPA7 (BioGRID) [PMID 32687490]; HSPA8 (BioGRID) [PMID 32687490]; HTT (IntAct) [PMID 17500595, 32814053]; IFI35 (BIND/BioGRID) [PMID 15380516, 35831314]; IRF9 (BioGRID) [PMID 33961781]; JUN (BIND) [PMID 15546613]; KIF11 (IntAct/BioGRID) [PMID 26496610]; KIF2A (BioGRID) [PMID 34079125]; LCA5 (IntAct/BioGRID) [PMID 26638075]; LOXL4 (BioGRID) [PMID 33961781]; MAGEA10 (IntAct/BioGRID) [PMID 26496610]; MAP3K14 (IntAct/BioGRID) [PMID 31980649]; MAPRE1 (BioGRID) [PMID 34079125]; MAPRE3 (BioGRID) [PMID 34079125]; MMS19 (BioGRID) [PMID 22678362]; MTUS2 (IntAct/BioGRID) [PMID 28514442, 33961781]; MYC (BIND) [PMID 15856024]; NAPA (IntAct) [PMID 28877994]; NAPG (IntAct) [PMID 28877994]; NCAPH2 (BioGRID) [PMID 33961781].
MTUS1 interacts with NCOA3 (BIND) [PMID 15808510]; NEURL4 (IntAct) [PMID 29426014]; NFATC2 (BIND) [PMID 15897878]; NINL (IntAct/BioGRID) [PMID 26638075, 28718761]; NPAS1 (BioGRID) [PMID 33961781]; ORC2 (BIND) [PMID 15910003]; ORC4 (BioGRID) [PMID 21988832]; PHGDH (IntAct) [PMID 28877994]; PLEKHA7 (IntAct) [PMID 28877994]; PLEKHG7 (BioGRID) [PMID 33961781]; POC1A (IntAct/BioGRID) [PMID 26638075]; POLM (BioGRID) [PMID 33961781]; POLR2A (BIND) [PMID 15808510, 15899964]; PPL (BioGRID) [PMID 33961781]; PPP1CC (BioGRID) [PMID 30344098]; PRKCD (BIND) [PMID 12805378]; PUDP (BioGRID) [PMID 33961781]; RARA (BIND) [PMID 12805378]; RBL2 (BIND) [PMID 15525513]; REST (BIND) [PMID 15035981]; RING1 (IntAct/BioGRID) [PMID 27705803]; RPN1 (IntAct) [PMID 28877994]; RPRD1B (IntAct) [PMID 28877994]; RPSA (IntAct) [PMID 28877994]; RRBP1 (IntAct) [PMID 28877994].
MTUS1 interacts with RSPRY1 (IntAct) [PMID 28877994]; SAFB (IntAct) [PMID 28877994]; SDC4 (IntAct) [PMID 28877994]; SEC13 (IntAct) [PMID 28877994]; SEC23A (IntAct) [PMID 28877994]; SEC23B (IntAct) [PMID 28877994]; SEC24C (IntAct) [PMID 28877994]; SEH1L (IntAct) [PMID 28877994]; SEMA7A (IntAct) [PMID 28877994]; SEPHS1 (IntAct) [PMID 28877994]; SEPTIN2 (IntAct) [PMID 28877994]; SEPTIN7 (IntAct) [PMID 28877994]; SERPINH1 (IntAct) [PMID 28877994]; SET (IntAct) [PMID 28877994]; SETD1A (IntAct) [PMID 28877994]; SF1 (IntAct) [PMID 28877994]; SFN (IntAct/BioGRID) [PMID 36931259]; SFPQ (IntAct) [PMID 28877994]; SGF29 (IntAct) [PMID 28877994]; SGTA (IntAct) [PMID 28877994]; SH3GL1 (IntAct) [PMID 28877994]; SH3KBP1 (IntAct) [PMID 28877994]; SHKBP1 (IntAct) [PMID 28877994]; SIPA1L3 (IntAct) [PMID 28877994]; SKP1 (IntAct/BioGRID) [PMID 27705803, 32296183, 33961781].
MTUS1 interacts with SLBP (IntAct) [PMID 28877994]; SMARCA4 (BIND) [PMID 15035981]; SMARCC2 (BIND) [PMID 15035981]; SMC1A (IntAct/BioGRID) [PMID 26496610]; SMN1 (IntAct) [PMID 28877994]; SMN2 (IntAct) [PMID 28877994]; SMTN (IntAct) [PMID 28877994]; SNRNP70 (IntAct) [PMID 28877994]; SNW1 (IntAct) [PMID 28877994]; SNX9 (IntAct) [PMID 28877994]; SOHLH1 (BioGRID) [PMID 33961781]; SORBS1 (IntAct) [PMID 28877994]; SORBS2 (IntAct) [PMID 28877994]; SP1 (BIND) [PMID 15674334]; SPICE1 (IntAct/BioGRID) [PMID 26638075]; SPINT1 (IntAct) [PMID 28877994]; SPTAN1 (IntAct) [PMID 28877994]; SPTBN1 (IntAct) [PMID 28877994]; SQSTM1 (IntAct) [PMID 28877994]; SRC (IntAct) [PMID 28877994]; SRRM2 (IntAct) [PMID 28877994]; SRRT (IntAct) [PMID 28877994]; SSR1 (IntAct) [PMID 28877994]; STOML2 (IntAct) [PMID 28877994]; STON2 (IntAct) [PMID 28877994].
MTUS1 interacts with STX5 (IntAct/BioGRID) [PMID 32296183]; STX7 (IntAct/BioGRID) [PMID 32296183]; SULT1C4 (BioGRID) [PMID 33961781]; TAF1 (BIND) [PMID 15899964]; TCF7L2 (BIND) [PMID 16007074]; TCTE1 (IntAct) [PMID 26638075]; TP53 (BIND) [PMID 14623878, 15607964, 15674334]; TRIM36 (BioGRID) [PMID 34079125]; TRIM52 (BioGRID) [PMID 33961781]; TRIM66 (BioGRID) [PMID 31753913]; TTC5 (BioGRID) [PMID 33961781]; TUBA1A (BioGRID) [PMID 34079125]; TUBA4A (BioGRID) [PMID 34079125]; TUBB (BioGRID) [PMID 33961781]; UBE3A (IntAct) [PMID 29426014]; UPP1 (BioGRID) [PMID 33961781]; XRCC5 (BIND) [PMID 15910003]; YWHAG (IntAct/BioGRID) [PMID 36931259]; YWHAH (IntAct/BioGRID) [PMID 36931259]; YWHAQ (IntAct/BioGRID) [PMID 36931259]; YWHAZ (BioGRID) [PMID 36931259]; ZBTB17 (BIND) [PMID 15856024]; ZNF236 (BIND) [PMID 15897878]; ZRANB1 (BioGRID) [PMID 35944360].